GO term: humoral immune response
Species: Xenopus tropicalis
Database: Gene Ontology annotations
Description: An immune response mediated through a body fluid.
Identifier: GO:0006959
Parent terms: is a immune response
Child terms with annotated genes: humoral immune response mediated by circulating immunoglobulin (2); complement activation (47); antimicrobial humoral response (11)
Aspect: biological process
Evidence codes: IBA biological aspect of ancestor; IEA electronic annotation

Genes annotated directly (5):
- aire (autoimmune regulator): acts upstream of or within, IEA
- LOC105947414 (adapter protein CIKS): involved in, IBA
- tfeb (transcription factor EB): acts upstream of or within, IEA
- tnfrsf21 (tumor necrosis factor receptor superfamily member 21): involved in, IBA
- traf3ip2 (TRAF3 interacting protein 2): involved in, IBA

Further genes annotated to more specific terms (56):
- c1r (complement C1r)
- c8b (complement C8 beta chain)
- LOC116410826
- LOC101733516 (ryncolin-1)
- c8a (complement C8 alpha chain)
- fcn3.2 (ficolin 3 gene 2)
- LOC116411635 (histone H2B 1.1)
- LOC100493748 (ryncolin-1)
- cfb (complement factor B)
- c1s (complement C1s)
- c6.2 (complement C6, gene 2)
- fcn2 (ficolin 2)
- h2bc11 (H2B clustered histone 11)
- LOC100135349
- LOC101731067 (histone H2B 1.1)
- LOC101733339 (ficolin-1-A)
- MGC108470 (MGC108470 protein)
- LOC100498553 (histone H2B 1.1)
- LOC100497914 (complement C3)
- LOC116407591 (histone H2B 1.1-like)
- LOC100496379 (ficolin-1-B)
- LOC100485381 (ficolin-1-A-like)
- LOC101733070 (ficolin-1-B-like)
- c3 (complement C3)
- masp1 (MBL associated serine protease 1)
- LOC116406577 (ficolin-1-B-like)
- LOC100124781 (ficolin-1)
- LOC116411489 (ficolin-1-like)
- LOC116410827 (whey acidic protein-like)
- c4a (complement C4A (Rodgers blood group))
- LOC108647843 (ficolin-1-like)
- fcn1 (ficolin 1)
- LOC100485478 (ficolin-1)
- masp2 (MBL associated serine protease 2)
- fcn2l (ficolin 2-like)
- c8g (complement component 8, gamma polypeptide)
- h2bc12 (H2B clustered histone 12)
- LOC100485312 (ficolin-2)
- LOC594984 (ficolin-like)
- LOC100496532 (ficolin-1-B)
- LOC105947509 (ryncolin-1)
- LOC101731636 (ficolin-1-A-like)
- c7 (complement C7)
- MGC107780 (MGC107780 protein)
- c6 (complement C6, gene 1)
- LOC100497727 (ficolin-2)
- c2 (complement C2)
- c9 (complement C9)
- MGC107908 (MGC107908 protein)
- LOC448367 (ficolin-like)
- LOC100495637 (ficolin-1-A-like)
- LOC100497570 (ficolin-1)
- LOC116406488 (ficolin-1-like)
- LOC116406427 (ficolin-1-A-like)
- h2bc21 (H2B clustered histone 21)
- XB5734592 (uncharacterized XB5734592)
